adrenergic receptor signaling pathway (GO:0071875)
Danio rerio, FishEnrichr library GO Biological Process 2018

Set type: genes annotated to a Gene Ontology biological process

Genes (26):
adra1aa, adra1ab, adra1ba, adra1bb, adra1d, adra2a, adra2b, adra2c, adra2da, adra2db, adrb1, adrb2a, adrb2b, adrb3a, adrb3b, drd2a, drd2b, drd2l, drd3, drd4-rs, drd4a, gpr101, hrh3, LOC100330650, LOC100331077,
taar19t
